# Mildly reduced left ventricular ejection fraction

Organism: Homo sapiens
Source: Human Phenotype Ontology gene annotations

A small reduction in the fraction of blood pumped from the left ventricle with each cardiac cycle. The normal range in adults is at least 50 percent, and a mild reduction is defined as 40-49 percent.

Genes with this phenotype in their diseases (7):
- C10orf71 (chromosome 10 open reading frame 71): dilated cardiomyopathy 10Q (OMIM:621251, 2/5)
- DST (dystonin): congenital myopathy 29 (OMIM:621510, 6/10)
- TRIM63 (tripartite motif containing 63): hypertrophic cardiomyopathy 31 (OMIM:621270, 1/1)
- ALPK3 (alpha kinase 3): cardiomyopathy, familial hypertrophic 27 (OMIM:618052, 1/1)
- MYZAP (myocardial zonula adherens protein): cardiomyopathy, dilated, 2K (OMIM:620894, 1/1)
- TOP3A (DNA topoisomerase III alpha): progressive external ophthalmoplegia with mitochondrial DNA deletions, autosomal recessive 5 (OMIM:618098, 1/1)
- KCNJ2 (potassium inwardly rectifying channel subfamily J member 2): short QT syndrome type 3 (OMIM:609622, 1/4)

Identifier: HP:0012663
Synonyms: Mildly reduced ejection fraction
Parent terms: is a Reduced left ventricular ejection fraction
